positive regulation of hormone secretion
Xenopus tropicalis, Gene Ontology annotations

Any process that activates or increases the frequency, rate or extent of the regulated release of a hormone from a cell.

Identifier: GO:0046887
Synonyms: up regulation of hormone secretion; up-regulation of hormone secretion; upregulation of hormone secretion
Parent terms: is a positive regulation of cell communication; is a positive regulation of signaling; is a regulation of hormone secretion; is a positive regulation of secretion by cell
Regulates: positively regulates hormone secretion
Child terms with annotated genes: positive regulation of peptide hormone secretion (8)
Aspect: biological process
Evidence codes: IBA biological aspect of ancestor

Genes annotated directly (2):
- kiss1r (KISS1 receptor): involved in, IBA
- kissr2 (G protein-coupled receptor 54): involved in, IBA

Further genes annotated to more specific terms (8):
- selenot (selenoprotein T)
- c2cd2l (C2CD2-like)
- LOC101733670
- gcg (glucagon)
- crh.2 (corticotropin releasing hormone gene 2)
- adcy8 (adenylate cyclase 8 (brain))
- gck (glucokinase (hexokinase 4))
- crh (corticotropin releasing hormone)
